combined pituitary hormone deficiency 4
Danio rerio, Alliance of Genome Resources disease annotations

A combined pituitary hormone deficiency that has material basis in heterozygous mutation in the LHX4 gene on chromosome 1q25.

Identifier: DOID:0061017
Synonyms: combined pituitary hormone deficiency with or without cerebellar defects; CPHD4; LHX4-RELATED CONDITION; short stature, pituitary and cerebellar defects, and small sella turcica; short stature-pituitary and cerebellar defects-small sella turcica syndrome
Parent terms: is a autosomal dominant disease; is a Multiple Abnormalities; is a combined pituitary hormone deficiency
Evidence codes: IEA electronic annotation

Associated genes (1):
- lhx4 (LIM homeobox 4): implicated via orthology, IEA based on LHX4 (Hsa)
